# Bcas1

Organism: Mus musculus
Source: miEAA, miRTarBase mature

microRNAs (4):
mmu-miR-128-3p mmu-miR-467f mmu-miR-466f-3p mmu-miR-669f-3p
